PRKCI
Homo sapiens, Enrichr library BioPlex 2017

Set type: proteins that physically interact with the named protein or belong to its complex
Resource: http://bioplex.hms.harvard.edu/

Genes (15):
- ARHGEF16 (Rho guanine nucleotide exchange factor 16)
- CD44 (CD44 molecule (IN blood group))
- FARP2 (FERM, ARH/RhoGEF and pleckstrin domain protein 2)
- FGB (fibrinogen beta chain)
- FYN (FYN proto-oncogene, Src family tyrosine kinase)
- GPR156 (G protein-coupled receptor 156)
- KBTBD7 (kelch repeat and BTB domain containing 7)
- KERA (keratocan)
- LLGL2 (LLGL scribble cell polarity complex component 2)
- NGEF (neuronal guanine nucleotide exchange factor)
- PARD6B (par-6 family cell polarity regulator beta)
- PDGFD (platelet derived growth factor D)
- PRKCZ (protein kinase C zeta)
- RASSF8 (Ras association domain family member 8)
- RHOJ (ras homolog family member J)
